H3K4me3 HepG2 hg19 (part 1 of 2)
Homo sapiens, Enrichr library ENCODE Histone Modifications 2015

Set type: genes marked by a histone modification in a cell type, from ChIP-seq
Resource: http://genome.ucsc.edu/ENCODE/downloads.html

Genes (3586):
A1BG, AAK1, AASDH, AASDHPPT, ABCC13, ABCD2, ABCE1, ABCF2, ABCG2, ABCG4, ABCG8, ABHD1, ABHD11, ABHD14B, ABHD18, ABHD6, ABLIM1, ABRAXAS1, ACAD11, ACCS, ACE, ACHE, ACOT1, ACOT11, ACOT7,
ACOXL, ACP2, ACSF3, ACSS2, ACTA1, ACTG1, ACTR3C, ACTRT3, ACVR2A, ACY3, ADAM15, ADAM17, ADAM23, ADAM33, ADAMTS16, ADAMTS17, ADAMTS3, ADAMTSL5, ADAT2, ADAT3, ADCK2, ADCK5, ADCY10, ADCY9, ADGB,
ADGRA2, ADGRA3, ADGRE5, ADGRG3, ADGRV1, ADIPOR1, ADIRF, ADM2, ADO, ADORA2B, ADPRM, AFP, AGAP2, AGBL4, AGFG1, AGO2, AGPAT5, AGTPBP1, AGTR1, AHCTF1, AHCY, AHI1-DT, AHSA1, AIDA, AK7,
AKAP11, AKAP13, AKAP5, AKAP7, AKAP8, AKIRIN2-AS1, AKR1C1, AKR7A2, AKTIP, ALB, ALDH16A1, ALDH3A1, ALDH5A1, ALDH6A1, ALDOC, ALG14, ALG2, ALG8, ALKAL1, ALKBH4, ALKBH5, ALKBH6, ALKBH7, ALPK1, ALPK2,
AMDHD2, AMIGO1, AMMECR1L, AMN, AMN1, AMZ2, AMZ2P1, ANAPC1, ANAPC13, ANAPC16, ANG, ANGPTL1, ANGPTL4, ANKIB1, ANKRA2, ANKRD11, ANKRD13A, ANKRD13D, ANKRD18A, ANKRD18DP, ANKRD26, ANKRD26P3, ANKRD27, ANKRD29, ANKRD31,
ANKRD35, ANKRD39, ANKRD40, ANKRD44, ANKRD45, ANKRD55, ANKRD63, ANKS1A, ANKS4B, ANKZF1, ANO10, ANO6, ANO7, ANO9, ANOS1, ANTKMT, ANXA11, ANXA13, ANXA6, AP1S3, AP3B2, AP3S1, AP3S2, AP4S1, AP5B1,
AP5S1, AP5Z1, APBB1, APIP, APLN, APMAP, APOBEC3D, APOC1, APOC1P1, APOF, APOL6, APP, AQP11, ARAP2, ARB2BP, ARC, ARFGAP2, ARFIP2, ARHGAP11A, ARHGAP11B, ARHGAP12, ARHGAP17, ARHGAP19, ARHGAP19-SLIT1, ARHGAP21,
ARHGAP22, ARHGAP24, ARHGAP26, ARHGAP29, ARHGAP31, ARHGAP33, ARHGAP40, ARHGAP6, ARHGEF10L, ARHGEF11, ARHGEF19, ARHGEF26-AS1, ARHGEF28, ARHGEF40, ARID1A, ARID5B, ARIH2, ARIH2OS, ARL1, ARL2, ARL2-SNX15, ARL6, ARL6IP6, ARMC1, ARMC2,
ARMC3, ARMC5, ARMC6, ARMC7, ARMC9, ARMCX5, ARMH4, ARPC4, ARPC4-TTLL3, ARPIN, ARPIN-AP3S2, ARSA, ARSD, ARSJ, ARSK, ARSL, AS3MT, ASAP1, ASAP3, ASB13, ASB16, ASB16-AS1, ASB7, ASCC2, ASH1L,
ASIC1, ASPA, ASXL1, ASXL3, ATAD3A, ATG12, ATG9A, ATL1, ATL2, ATM, ATOSA, ATOSB, ATP10D, ATP13A2, ATP1A1-AS1, ATP1B2, ATP23, ATP2B2, ATP2B4, ATP5MC1, ATP5MK, ATP8A2, ATP8B3, ATPAF1, ATPAF2,
ATRAID, ATRIP, ATRX, ATXN7L2, AURKA, AUTS2, AVL9, AVP, AXL, AZGP1P1, B3GNT7, B3GNT9, B4GALNT3, B4GALNT4, B4GALT6, B9D1, B9D2, BABAM2, BACE2, BAG2, BAG5, BAGE, BAGE2, BAGE3, BAGE4,
BAGE5, BAHD1, BAIAP2, BAK1, BATF3, BAZ1B, BBLN, BBS2, BBS5, BCAP29, BCAS2, BCAS3, BCKDHA, BCL10, BCL2L12, BCL2L13, BCL3, BCL7A, BCL9L, BCO1, BCRP3, BCS1L, BDKRB2, BEND3, BEND5,
BEND6, BHLHA15, BHMT, BHMT2, BICD1, BID, BIN1, BIRC3, BLM, BLOC1S3, BLVRA, BLVRB, BMF, BMP1, BMP8A, BMPER, BMPR2, BMS1, BMS1P4, BOD1L1, BOLA3, BPGM, BPNT1, BRAP, BROX,
BRPF1, BRPF3, BRWD3, BSDC1, BSN-DT, BTAF1, BTBD10, BTBD19, BTBD2, BTBD9, BTD, BTF3L4, BTN2A3P, BTN3A1, BYSL, C11orf21, C11orf65, C11orf91, C12orf56, C17orf75, C18orf54, C19orf12, C1GALT1C1, C1orf159, C1orf21,
C1QL3, C1R, C20orf96, C21orf58, C21orf91, C2CD2L, C2CD5, C2orf72, C3orf38, C3orf52, C3orf70, C3orf80, C4orf36, C5, C7orf57, C8B, C9orf50, C9orf78, CA12, CA2, CA9, CABP1, CABP7, CABYR, CACNA1C,
CACNB4, CACYBP, CADM4, CALHM2, CALM2, CAMK2N2, CAMK4, CAMKK1, CAMKMT, CAMSAP1, CAMSAP2, CAMTA1, CAP2, CAPN1, CAPN10, CAPN15, CAPS2, CARD8-AS1, CARINH, CARMIL2, CARS2, CASK, CASP10, CASP8AP2, CASP9,
CASS4, CASZ1, CATSPERZ, CBLC, CBLL1, CBLN3, CBR1, CBX2, CBX7, CC2D2A, CC2D2B, CCDC102A, CCDC107, CCDC116, CCDC117, CCDC121, CCDC136, CCDC137, CCDC138, CCDC142, CCDC15, CCDC160, CCDC169, CCDC169-SOHLH2, CCDC178,
CCDC180, CCDC181, CCDC186, CCDC22, CCDC28A, CCDC38, CCDC50, CCDC59, CCDC61, CCDC63, CCDC74B, CCDC85A, CCDC85B, CCDC90B, CCN6, CCNE1, CCNJ, CCNT1, CCSAP, CCT6A2P, CCZ1, CD164, CD24, CD274, CD4,
CD55, CD74, CD82, CDC123, CDC14A, CDC14B, CDC25A, CDC25C, CDC26, CDC37, CDCA2, CDCA5, CDCP2, CDH1, CDH16, CDH2, CDHR1, CDHR5, CDIPT, CDK11A, CDK11B, CDK2AP1, CDK2AP2, CDK5R1, CDK5RAP3,
CDKN2B-AS1, CDYL2, CELSR3, CENPBD1P, CENPH, CENPM, CENPO, CENPP, CENPQ, CENPS, CENPS-CORT, CENPT, CEP104, CEP126, CEP162, CEP170B, CEP250, CEP290, CEP41, CEP44, CEP57, CEP63, CEP68, CEP72, CEP89,
CEP97, CERCAM, CERS2, CERT1, CES1P1, CETN3, CFAP119, CFAP161, CFAP210, CFAP263, CFAP299, CFAP300, CFAP43, CFAP44, CFAP57, CFAP58, CFAP68, CFAP92, CFD, CFL2, CGGBP1, CGREF1, CHADL, CHCHD4, CHCHD5,
CHCHD6, CHD3, CHD8, CHERP, CHFR, CHMP1A, CHMP4A, CHN2, CHORDC1, CHRAC1, CHRDL1, CHRNA5, CHRNB2, CHST11, CHST13, CHST6, CHST8, CHSY1, CHSY3, CIAPIN1, CIBAR1-DT, CIDECP1, CIMAP1C, CIMIP2B, CIMIP2C,
CIMIP6, CIPC, CISH, CITED1, CKAP4, CKMT2, CKS2, CLCN4, CLDN11, CLDN12, CLDN19, CLDN4, CLDN6, CLDN9, CLHC1, CLMB, CLN3, CLP1, CLPB, CLPSL2, CLSPN, CLSTN1, CLTCL1, CMC1, CMC4,
CMPK2, CMSS1, CMTM7, CMYA5, CNIH4, CNKSR1, CNKSR2, CNN2, CNN3, CNNM2, CNOT2, CNOT6L, CNOT9, CNPY1, CNPY3, CNPY4, COBL, COCH, COG1, COL12A1, COL14A1, COL16A1, COL21A1, COL23A1, COL2A1,
COL4A5, COL6A4P1, COL7A1, COLCA1, COLGALT2, COMP, COPA, COPE, COPG2, COPS8, COQ10A, COQ9, CORO1A, CORO1B, CORO7, CORO7-PAM16, COX15, COX19, COX6C, COXFA4L3, CPB2, CPEB2, CPED1, CPLANE2, CPN2,
CPNE2, CPOX, CPS1, CPSF3, CPXM1, CRABP2, CRACDL, CRAMP1, CRB3, CREB3L3, CREB3L4, CREBBP, CREG1, CRIP3, CRISPLD2, CRK, CRPPA, CRTC1, CRTC3, CRY1, CRY2, CRYBG1, CRYZ, CSAD, CSDC2,
CSGALNACT2, CSRP2, CSTF1, CT62, CTC1, CTDNEP1, CTDSP1, CTDSPL2, CTHRC1, CTNND2, CTNS, CTRB1, CTSA, CTSC, CTSO, CTTNBP2, CTU2, CUEDC1, CUL1, CUL2, CUL4A, CWF19L2, CX3CL1, CXADR, CXCL2,
CXCL3, CXCR4, CXXC1, CXXC4, CYB561A3, CYB561D1, CYB561D2, CYB5D1, CYB5D2, CYLD, CYP24A1, CYP2R1, CYP2U1, CYP46A1, CYP4F11, CYP4F22, DAPK2, DAW1, DBX2, DCAF1, DCAF15, DCAF17, DCAF6, DCHS2, DCLRE1A,
DCPS, DCTN5, DCXR, DDX1, DDX11L2, DDX19A, DDX3X, DDX42, DDX5, DDX51, DDX6, DDX60, DDX60L, DEDD, DEF8, DEGS2, DELE1, DENND11, DENND2B, DENND2C, DENND6B, DET1, DEXI, DFFB, DGAT2,
DGCR6L, DGKD, DGKE, DGKH, DGKI, DGKK, DHDH, DHFR2, DHODH, DHRS4L1, DHRS4L2, DHX30, DHX57, DIMT1, DIP2A, DIPK2A, DIS3, DIS3L, DIS3L2, DISP3, DKK4, DLAT, DLG1, DLG4, DLGAP1,
DLGAP1-AS1, DLX6, DMAC2L, DMAP1, DNAAF11, DNAAF19, DNAAF3, DNAH10, DNAH12, DNAH6, DNAH7, DNAH9, DNAI4, DNAJA3, DNAJB12, DNAJB4, DNAJB5, DNAJB6, DNAJC13, DNAJC14, DNAJC17, DNAJC18, DNAJC3, DNAJC4, DNAJC7,
DNAJC9, DNASE2, DNM1, DNMBP-AS1, DNPEP, DOCK1, DOCK3, DOCK8, DOHH, DOK1, DOLK, DORIP1, DOT1L, DPP3, DPP9, DPY19L1, DPY19L2, DPY19L2P2, DPY19L3, DPYS, DPYSL2, DRAM1, DRAP1, DRC8, DSC3,
DSE, DSEL, DST, DSTN, DTD2, DTWD1, DTX3, DTX3L, DTYMK, DUS4L, DUSP10, DUSP18, DUSP22, DUSP3, DUT, DXO, DYNC1I1, DYNC2H1, DYNC2I1, DYNC2I2, DYNLRB1, DYNLRB2, DYNLT2B, DYNLT3, DYRK1A,
DYRK3, DZANK1, E2F5, EBF4, EBI3, EBNA1BP2, ECD, ECHDC1, EDEM2, EDEM3, EDF1, EEF1A2, EEF1DP3, EEF2KMT, EFCAB10, EFCAB12, EFCAB7, EFHC2, EFHD1, EFNA4, EFNB1, EFNB3, EGR4, EID1, EID2,
EIF2B4, EIF2B5, EIF2S1, EIF3F, EIF3L, EIF4E1B, EIF4ENIF1, ELAPOR1, ELAPOR2, ELF5, ELFN2, ELL2, ELL3, ELMO2, ELOB, ELOVL6, ELP4, ELP6, EMBP1, EMC4, EMC8, EMD, EML3, EML5, EMP3,
EMSY, EMX1, ENDOG, ENHO, ENO1, ENO1-AS1, ENO4, ENOSF1, ENPP3, ENTPD3-AS1, ENTPD5, ENTPD7, ENTPD8, EOGT, EOMES, EP300, EPAS1, EPB41L2, EPB41L5, EPC2, EPHA1, EPHB1, EPHB3, EPHB4, EPM2A,
EPN3, EPS8, EPSTI1, ERAL1, ERAP1, ERBB2, ERBB3, ERBIN, ERC2, ERCC1, ERCC6, ERCC6L2-AS1, ERI3, ERICH4, ERICH6, ERLN, ERMAP, ERP44, ERVK13-1, ESCO2, ESPL1, ESR2, EVC, EWSR1, EXD3,
EXO1, EXOC2, EXOC3, EXOSC7, EXOSC8, F2R, F7, FAAP100, FABP5P3, FAHD2A, FAHD2B, FAM111A, FAM114A2, FAM117B, FAM120B, FAM131C, FAM13A, FAM149B1, FAM151A, FAM161B, FAM162A, FAM167A, FAM168B, FAM169A, FAM169BP,
FAM171A1, FAM184B, FAM185A, FAM201A, FAM216A, FAM219B, FAM222A, FAM229B, FAM3B, FAM3C, FAM47E-STBD1, FAM76A, FAM78B, FAM81A, FAM86FP, FAM91A1, FAN1, FANCD2, FANCE, FANCF, FANCG, FASTKD2, FAU, FAXC, FBF1,
FBLN7, FBXL13, FBXL15, FBXL18, FBXL19-AS1, FBXL7, FBXL8, FBXO30, FBXO4, FBXO45, FBXW11, FBXW7, FBXW8, FCHSD1, FCSK, FDXACB1, FDXR, FEM1B, FFAR4, FGF13, FGF18, FGF20, FGFBP2, FGFR1, FGFR1OP2,
FGFR4, FGGY, FHAD1, FHIP1A, FHIP1B, FHOD3, FIBCD1, FIGN, FIS1, FJX1, FKBP8, FLJ35024, FLJ43390, FLRT3, FMC1, FMN1, FMNL1, FMNL2, FMO4, FN3KRP, FOXA1, FOXF2, FOXI3, FOXL2NB, FOXO4,
FOXP1, FOXQ1, FOXRED1, FRA10AC1, FRG1BP, FRMD1, FRMD5, FSD1L, FSIP1, FST, FTCDNL1, FTSJ3, FUCA1, FUOM, FUT2, FUT2BP, FUT9, FXR1, FXYD5, FYTTD1, FZD1, FZD2, FZD5, FZD6, FZD9,
G3BP1, GAA, GABARAPL2, GABBR2, GABPA, GABPB1-IT1, GADL1, GAL3ST4, GALNS, GALNT11, GALNT2, GALNT4, GALNT6, GAN, GAREM1, GARIN2, GARS1, GAS2, GAS2L2, GATA2, GATA4, GATA5, GATA6, GATC, GATD1,
GBX1, GCHFR, GCLM, GCM2, GCN1, GCNT2, GDF7, GDPD5, GEN1, GFPT2, GFRA2, GIN1, GINM1, GINS2, GIPR, GJC3, GK5, GLB1L, GLIPR2, GLOD4, GLOD5, GLT8D1, GLT8D2, GLUL, GLYCTK,
GMEB2, GMNN, GMPPB, GMPR, GNAI3, GNAO1, GNAQ, GNG5, GNPDA1, GNS, GOLGA2, GOLGA7B, GOLPH3, GP1BB, GPAT3, GPATCH1, GPATCH11, GPC2, GPC4, GPD1, GPM6A, GPN1, GPN3, GPR119, GPR135,
GPR137B, GPR155, GPR161, GPR162, GPR17, GPR68, GPR83, GPRASP3, GPRC5B, GPX7, GPX8, GRB14, GRIN2C, GRIN3A, GRIN3B, GRK3, GRK6, GSDMD, GSTA4, GSTM4, GSTT4, GTF2A1, GTF2F1, GTF2H1, GTF2H2C,
GTF2H2C_2, GTF3C4, GTF3C5, GTF3C6, GTSE1-DT, GUSBP1, GUSBP4, GUSBP5, GYG2P1, GYS1, H2AC11, H2AC13, H2AC14, H2AC15, H2AC20, H2AC4, H2AC6, H2AC8, H2BC12, H2BC13, H2BC15, H2BC18, H2BC8, H2BC9, H3C3,
H4C1, H4C2, H4C3, H4C8, H6PD, HAGHL, HAP1, HAPSTR1, HAR1B, HAS3, HAUS2, HAUS5, HAUS7, HAVCR1, HBEGF, HBM, HBP1, HCAR1, HCCAT5, HCCS, HDAC11, HDAC4, HDAC7, HDHD3, HEATR5B,
HEATR6, HECTD4, HECW2, HELB, HELLS, HELQ, HELZ2, HERC1, HERC3, HERPUD1, HES2, HEXD, HEXIM1, HGD, HHIP, HIBADH, HIC1, HIF3A, HIGD2A, HIP1, HIP1R, HIPK1, HIPK3, HIRA, HIRIP3,
HIVEP1, HLA-H, HLA-L, HLCS, HMG20A, HMG20B, HMGA2, HMGCLL1, HMGCS2, HMGN5, HMSD, HMX2, HNRNPL, HNRNPUL2, HNRNPUL2-BSCL2, HOMER1, HOTTIP, HOXA13, HOXA4, HOXA7, HP, HPCA, HPCAL1, HPCAL4, HPX,
HRC, HS1BP3, HS3ST3A1, HS6ST3, HSD17B10, HSD17B7, HSD17B7P2, HSD52, HSF1, HSPA12A, HSPA1L, HSPA6, HTR7, HTR7P1, HTRA2, HTT, HTT-AS, HYOU1, ICA1L, ICAM2, IDH2, IDH3A, IDI1, IER5, IFIH1,
IFIT2, IFITM10, IFT122, IFT20, IFT22, IFT25, IFT52, IFT57, IFT70A, IFT70B, IFT81, IFTAP, IGF2-AS, IGF2BP1, IGFALS, IGFBP4, IGFBP7, IKBKE, IKZF2, IL10RA, IL12A, IL12RB1, IL34, IL6, ILF2,
IMP4, INA, INAFM1, INAVA, ING1, ING5, INKA2, INO80, INO80D, INO80E, INPP4A, INPP5A, INPP5E, INPP5J, INSIG2, INSR, INTS11, INTS13, INTS5, IPMK, IPPK, IQCB1, IQGAP1, IQGAP2, IRAK4,
IRGQ, IRX3, ISY1, ISY1-RAB43, ITCH, ITGA9, ITGAV, ITGB3BP, ITGB5, ITPA, ITPRIPL2, ITSN2, IVD, JADE2, JAGN1, JAKMIP1, JARID2, JAZF1-AS1, JOSD1, JOSD2, JPH1, JTB, JUNB, KAAG1, KANK1,
KANK2, KAT2B, KAT6A, KAT6B, KATNB1, KBTBD3, KCMF1, KCNAB2, KCND1, KCND2, KCNF1, KCNH6, KCNIP4, KCNJ10, KCNJ2, KCNJ8, KCNK6, KCNMB4, KCNQ1OT1, KCNS1, KCNS2, KCTD10, KCTD11, KCTD12, KCTD13,
KCTD16, KCTD20, KCTD21, KCTD5, KDM2B, KDM4A, KDM5B, KDM7A, KHDRBS1, KHDRBS2, KHDRBS3, KHNYN, KIAA0040, KIAA0319, KIAA0319L, KIAA0513, KIAA0586, KIAA0825, KIAA0930, KIAA1328, KIAA1586, KIDINS220, KIF12, KIF13B, KIF14,
KIF1B, KIF20B, KIF24, KIF26B, KIF5A, KIF6, KIF9, KIF9-AS1, KIRREL2, KLC2, KLC4, KLF12, KLF13, KLF14, KLF16, KLF2, KLF4, KLHDC1, KLHDC8B, KLHDC9, KLHL18, KLHL22, KLHL23, KLHL29, KLHL32,
KLHL35, KLRG2, KMT5B, KNG1, KNSTRN, KPNA2, KPNA3, KPNA5, KPTN, KRAS, KRIT1, KRT10-AS1, KRTAP3-1, KRTAP5-7, KRTAP5-9, KYNU, L2HGDH, LACC1, LAD1, LAMA3, LAMB1, LAMTOR5, LAP3, LAPTM4A, LAPTM4B,
LARGE1, LARP1, LARS2, LATS1, LCMT1, LCOR, LDB1, LEFTY1, LENG1, LENG8, LENG9, LGALS2, LGALSL, LGI2, LGI3, LHFPL1, LHFPL4, LHFPL6, LHPP, LHX2, LHX6, LIG3, LIM2, LIMA1, LIMCH1,
LIN28B, LINC00240, LINC00265, LINC00339, LINC00466, LINC00471, LINC00482, LINC00494, LINC00574, LINC00612, LINC00921, LINC00954, LINC01138, LINC01512, LINC01530, LINC01549, LINC02897, LIPG, LIPH, LIPT1, LIPT2, LIX1L, LLPH, LMAN2, LMOD1,
LNPEP, LOC100127983, LOC100128292, LOC100128338, LOC100128398, LOC100128531, LOC100128640, LOC100128822, LOC100128977, LOC100129196, LOC100129387, LOC100129518, LOC100130093, LOC100130581, LOC100130950, LOC100130987, LOC100130992, LOC100131089, LOC100131176, LOC100131193, LOC100131234, LOC100131347, LOC100132352, LOC100132707, LOC100133315,
LOC100133957, LOC100133991, LOC100134713, LOC100216001, LOC100268168, LOC100271722, LOC100287015, LOC100287177, LOC100288069, LOC100288198, LOC100288428, LOC100288846, LOC100288974, LOC100289341, LOC100289495, LOC100289509, LOC100302401, LOC100379224, LOC100499484, LOC100499489, LOC100505483, LOC100505715, LOC100505854, LOC100505894, LOC100505933,
LOC100506033, LOC100506343, LOC100506368, LOC100506394, LOC100506409, LOC100506585, LOC100506649, LOC100506686, LOC100506844, LOC100507217, LOC100507462, LOC100507589, LOC100616668, LOC100630918, LOC144481, LOC144571, LOC145837, LOC147804, LOC154761, LOC202781, LOC220729, LOC220906, LOC253039, LOC254128, LOC257396,
LOC283143, LOC283481, LOC283856, LOC284408, LOC284648, LOC284751, LOC285540, LOC285626, LOC338651, LOC338799, LOC340544, LOC375190, LOC387647, LOC387723, LOC388588, LOC388906, LOC389765, LOC400084, LOC400548, LOC400657, LOC400752, LOC400891, LOC401109, LOC401397, LOC401980,
LOC402160, LOC439949, LOC439994, LOC440335, LOC440434, LOC440600, LOC441242, LOC541471, LOC550643, LOC554206, LOC595101, LOC63930, LOC642236, LOC643037, LOC644145, LOC645513, LOC646576, LOC647323, LOC728084, LOC728190, LOC728392, LOC728554, LOC728613, LOC728723, LOC728743,
LOC728752, LOC728819, LOC729156, LOC729234, LOC729852, LOC91149, LOC92249, LOC96610, LOXL3, LOXL4, LPCAT4, LPIN2, LPIN3, LPP, LPP-AS2, LRBA, LRFN2, LRFN4, LRG1, LRGUK, LRP10, LRP11, LRP12, LRRC10B, LRRC14,
LRRC37A3, LRRC42, LRRC57, LRRC58, LRRC8C-DT, LRTOMT, LRWD1, LSM11, LSM3, LTAP1, LTBP3, LUZP2, LY6E-DT, LY6S-AS1, LYRM2, LYRM4, LYRM7, LYSET, LYSMD1, LZTS3, MAB21L3, MACROH2A2, MADD, MAEA, MAF,
MAF1, MAFB, MAFK, MAGI2, MAGI2-AS3, MAIP1, MAML3, MAN1B1, MAN2B2, MANBA, MANSC1, MAP1S, MAP2, MAP2K5, MAP3K1, MAP3K13, MAP3K14, MAP3K3, MAP3K4, MAP3K5, MAP3K6, MAP4, MAPK12, MAPK6, MAPK9,
MAPKAPK3, MAPRE2, MARCHF8, MARCHF9, MARF1, MAST1, MAST2, MASTL, MAT2A, MATCAP2, MATR3, MAU2, MB21D2, MBD3, MBD4, MBD6, MBL2, MBLAC1, MBNL3, MBOAT4, MBTD1, MCM7, MCM8, MCMBP, MCMDC2,
MCOLN3, MCPH1, MCRS1, MCTP1, MDGA1, MDH1, MDK, MEA1, MED10, MED12, MED16, MED18, MED19, MED20, MED24, MED25, MED29, MED4, MED8, MEF2B, MEGF8, MEGF9, MEIG1, MEIS1, MEIS3,
MEMO1, MEPCE, MESP2, METAP1D, METTL18, METTL27, METTL2A, METTL5, METTL8, METTL9, MEX3A, MEX3B, MFAP3, MFAP4, MFGE8, MFN1, MFSD1, MGAT1, MGAT4B, MGAT5B, MGC12916, MGC14436, MGRN1, MGST3, MIA2
